# PMC9552713-10930 2022 10081 MOESM2 ESM.xlsx-Up PPI-node2

Organism: Homo sapiens
Source: Enrichr library Rummagene signatures
Set type: gene sets mined from supplementary tables of open-access papers
Resource: https://rummagene.com/

Labelled up (337):
ACTN1, ATIC, ATP6V1G2, BRCA2, CAMK2G, CAMLG, CBX1, CBX3, CCNA2, CCNB1, CCT4, CCT5, CCT6A, CD9, CDC14A, CDC20, CDC25B, CDK2, CDK4, CDKN3, CFL1, CHD4, CKS1B, CKS2, CLTC,
COL1A2, COL3A1, COL4A2, COL5A2, CREBBP, CSTF1, CSTF2, CTNNB1, CTSL, CTSV, DARS1, DDX1, DDX10, DDX39A, DNAJA1, E2F3, ECPAS, EHMT2, EIF2S1, EIF2S2, EIF3B, EIF3C, EIF3CL, EIF3E, EIF4A1,
EIF4A3, EIF4G1, ELOC, EMG1, ERH, EWSR1, EZH2, FBL, FN1, FOXM1, FSCN1, FUBP1, FUBP3, FXR1, GAPDH, GNAI2, GNB2, GSTP1, H2AX, HIF1A, HINT1, HMGA1, HMGB2, HNRNPA1, HNRNPA1L2,
HNRNPA1L3, HNRNPA2B1, HNRNPAB, HNRNPC, HNRNPCL1, HNRNPCL2, HNRNPCL4, HNRNPK, HNRNPU, HOXB7, HOXC6, HSF1, HSP90AA1, HSP90AA4P, HSP90AB1, HSP90AB3P, HSPA1B, HSPA4, HSPA5, HSPA9, HSPB1, HSPD1, HSPE1, HSPH1, HTRA1,
HYOU1, ILF2, ILF3, INHBA, IPO5, ITGA5, ITGB1, ITGB5, KARS1, KAT6A, KHSRP, KIF14, KPNA2, KPNB1, KRT17, LAGE3, LAMB1, LAMP2, LBR, LDHA, LGALS1, LGALS8, LIG1, LIMK1, LOXL2,
LSR, LUM, MAP2K1, MAP3K11, MAP4, MAPK14, MAPRE1, MCM3, MCM4, MCM6, MCM7, MELK, MRPL3, MRPS12, MSH2, MTA1, MYBL2, NAA10, NACA, NAE1, NAP1L1, NASP, NCAPD2, NCOA6, NCOR2,
NEK2, NFIL3, NID2, NME1, NOLC1, NRAS, NUCLEOLIN, NUP62, NUP88, NUTF2, PABPC1, PABPC3, PAICS, PARP1, PCBP1, PCNA, PCOLCE, PDIA6, PFN1, PFN2, PGK1, PHB1, PKM, PLS3, PNO1,
POLD2, PPIA, PPIB, PPP2R1A, PPP2R5D, PPP4C, PRDX1, PRDX3, PRKDC, PRMT5, PSEN1, PSMA3, PSMA5, PSMB1, PSMB2, PSMB3, PSMB4, PSMB7, PSMC1, PSMC2, PSMC5, PSMC6, PSMD11, PSMD12, PSMD14,
PSMD4, PTGES3, PTMA, PTPN2, PTPRF, PUF60, PUM3, PWP1, R3HDM1, RAB31, RAD21, RAD23A, RAE1, RALBP1, RALY, RANBP1, RBBP7, RBM42, RBPJ, RCN1, RELA, RFC4, RGS16, RO60, RPA1,
RPA2, RPA3, RPL11, RPL13, RPL17, RPL24, RPL7A, RPL8, RPLP1, RPN1, RPN2, RPS11, RPS12, RPS19, RPS26, RPS26P11, RPS27, RPS3, RPS5, RPS7, RPSA, RPSA2, RRAD, RRM1, RRP1B,
RRS1, RUNX1, SAFB, SAP18, SEC24C, SEPHS1, SERPINH1, SF3B2, SLBP, SLC25A1, SMARCA4, SMC1A, SNRPA, SNRPB, SNRPB2, SNRPD3, SNRPE, SNRPF, SNRPG, SNRPGP15, SOD2, SPARC, SPP1, SPTAN1, SRP72,
SRP9, SSB, SSRP1, STAT1, STIP1, STK3, STMN1, SUMO1, SUMO2, SUZ12, TAF12, TAF6, TBCB, TERF1, TFRC, TGFBI, THOC1, THOP1, TIAL1, TKT, TNFAIP1, TOB1, TOB2, TOP1, TOP2A,
TPI1, TPM2, TRAP1, TRIM28, TRIP13, TSN, TUBA1A, TUBB, UBE2A, UBE2C, UBE2N, UBE2NL, UBE2S, UBL4A, UBTF, UCHL3, UMPS, UNG, UPP1, USP14, USP9X, VARS1, VASP, VBP1, VCL,
VGLL4, WDR43, XPO1, XRCC6, YAP1, YBX1, YBX3, YWHAB, YWHAE, YWHAQ, YY1, ZYX

Study: PMC9552713
